condensed nuclear chromosome outer kinetochore (GO:0000942)
Saccharomyces cerevisiae, YeastEnrichr library GO Cellular Component 2018

Set type: genes annotated to a Gene Ontology cellular component

Genes (12):
ASK1, CHL4, DAD1, DAD2, DAD3, DAD4, DAM1, DUO1, HSK3, IML3, SPC19, SPC34
